Organism: Homo sapiens
Source: Rat Genome Database disease ontology annotations
Evidence codes: ISO sequence orthology

Genes annotated directly (2):
- MAG (myelin associated glycoprotein): ISO PMID:16764860
- UCK1 (uridine-cytidine kinase 1): ISO PMID:10581173

Further genes annotated to more specific terms (2):
TTR, COMP

Disease: nerve compression syndrome
Mechanical compression of nerves or nerve roots from internal or external causes. These may result in a conduction block to nerve impulses (due to MYELIN SHEATH dysfunction) or axonal loss. The nerve and nerve sheath injuries may be caused by ISCHEMIA; INFLAMMATION; or a direct mechanical effect.
Identifier: DOID:573
Synonyms: entrapment neuropathies; entrapment neuropathy; external nerve compression syndromes; internal nerve compression syndromes; nerve compression syndromes; nerve entrapment
Parent terms: is a syndrome; is a peripheral nervous system disease
Child terms with annotated genes: carpal tunnel syndrome (2)
